ganglionic tracheal branch primordium
Drosophila melanogaster, FlyBase phenotype annotations (phenotypic class, or the anatomical structure affected)

Precursor of the embryonic/larval ganglionic branch. It originates as the region of the posterior trunk lateral branch proximal to the lateral spur that becomes the point of fusion between anterior and posterior lateral trunk branches.

Identifier: FBbt:00005591
Synonyms: embryonic ganglionic branch
Parent terms: is a tracheal branch primordium; is a primary segmental tracheal branch primordium; part of tracheal pit

Genes whose perturbation gives this phenotype (21):
- Atpalpha (Na pump alpha subunit): Atpα<DTS1R1> PMID:12930776; Atpα<04694> PMID:12930776; Atpα<DTS1R2> PMID:17164420; 1 more
- bnl (branchless): bnl<00857> PMID:12466193; bnl<unspecified> PMID:16481357
- btl (breathless): btl<H82Δ11> PMID:15848387
- Cdc42 (Cell division cycle 42): Cdc42<3> PMID:15342493
- comm (commissureless): comm<unspecified> PMID:12397103
- elB (elbow B): elB<d47> PMID:12117809
- ems (empty spiracles): ems<2> PMID:11992723
- Fas2 (Fasciclin 2): Fas2<EB112> PMID:12466193
- Lam (Lamin): Lam<04643> PMID:11533666; Lam<ex91> PMID:11533666
- mmy (mummy): mmy<IK63> PMID:16368930
- Mrtf (Myocardin-related transcription factor): Mrtf<ko> PMID:15314239
- noc (no ocelli): noc<d64> PMID:12117809
- nrv2 (nervana 2): nrv2<23B> PMID:17164420
- pnt (pointed): pnt<737> PMID:15848387
- pyd (polychaetoid): pyd<KG00264> PMID:16782014; pyd<C5> PMID:16782014; pyd<EY04259> PMID:16782014; 2 more
- RhoGAP93B (Rho GTPase activating protein at 93B): RhoGAP93B<1> PMID:15342493
- robo1 (roundabout 1): robo1<unspecified> PMID:12397103
- robo2 (roundabout 2): robo2<unspecified> PMID:12397103; robo2<4> PMID:12397103
- sli (slit): sli<unspecified> PMID:12397103
- tgo (tango): tgo<3> PMID:15818484
- vari (varicose): vari<f00033> PMID:17267446
